human bone marrow endothelial cell line
Homo sapiens, Harmonizome dataset TISSUES Text-mining Tissue Protein Expression Evidence Scores

Set type: tissue
Association: protein-tissue associations from automated text-mining of biomedical literature
Measurement: association by text-mining

Genes (14):
- FICD (FIC domain protein adenylyltransferase)
- PLA2G10 (phospholipase A2 group X)
- PLA2G2A (phospholipase A2 group IIA)
- OSM (oncostatin M)
- HBG2 (hemoglobin subunit gamma 2)
- NQO1 (NAD(P)H quinone dehydrogenase 1)
- HBB (hemoglobin subunit beta)
- CD34 (CD34 molecule)
- SELL (selectin L)
- NOS3 (nitric oxide synthase 3)
- ACTB (actin beta)
- ACTG1 (actin gamma 1)
- PLA2G1B (phospholipase A2 group IB)
- GJA1 (gap junction protein alpha 1)
